# Pseudohypoaldosteronism

Organism: Homo sapiens
Source: Harmonizome dataset DISEASES Text-mining Gene-Disease Association Evidence Scores 2025
Set type: disease
Association: gene-disease associations from automated text-mining of biomedical literature
Measurement: association by text-mining

Genes (180):
WNK4, SCNN1G, WNK1, KLHL3, STK39, SCNN1B, SLC12A3, SCNN1A, KCNJ1, CUL3, NR3C2, WNK3, OXSR1, SLC12A1, STK24, REN, SCNN1D, WNK2, NEDD4L, SLC12A2, SGK1, ASIC2, CLCNKB, KLHL2, PRSS8,
KLHL31, KCNA3, CYP11B2, AGT, CLDN8, AQP2, SLC26A4, BSND, HSD11B2, KCNJ16, SLC12A7, KCNJ10, TRPV5, NEDD4, KCNMA1, SLC9A3, SLC12A4, ASIC1, SLC12A6, CFTR, RHOBTB1, ATP6V1B1, CLDN4, POMC, CLCNKA,
DNAH8, SLC4A4, CLDN16, TRPM6, SLC12A5, SLC4A8, CASR, CYP11B1, TSC22D3, SLC4A1, TMPRSS3, RBX1, CLDN19, FURIN, ITSN1, KCNJ5, CAB39, AVPR2, CLCN5, LHX8, AVP, FXYD2, TMPRSS4, KLHL40, MAP3K15,
ITSN2, INS, ACE, NEDD8, KLHL9, CYP17A1, CYP21A2, MLLT6, CA2, ADD1, CACNA1H, ATP6V0A4, CAND1, CLDN14, KLHL1, SLC26A9, RMND1, CLDN2, FOXI1, CLDN7, OCRL, KLHL20, SLC26A6, RHOA, PDE3A,
UMOD, PLEKHA7, PRKACA, PRKACG, TRPV4, SLC26A1, CLDN10, PRKACB, WDR72, OSR1, UBE2S, CLCN2, KLHL7, ATP1A4, GNB3, ATP1A1, MC2R, UBE2K, BPIFA1, ST14, ATP1A3, NPPA, TRPV6, ADRB2, KCNK5,
AGTR1, NR0B1, SLC12A8, ATP2B3, CUL1, CLDN3, TRPC3, NR3C1, OSGEP, FCHO1, KCTD13, TRPC6, CACNA1D, KLHL12, SLC26A3, KLHL34, KLHDC8A, HPN, OR2A2, ASIC5, MLLT3, USP2, GUCY1B1, C1orf21, CA12,
PTH, PKD2L1, ARHGAP42, ATP2B1, HSD3B2, ECHDC2, KCNQ1, LGR4, EPN3, CTRB2, FCHO2, EPN2, CTRB1, PDZRN3, ADD3, CLDN1, CUL7, ENTPD2, KLHL32, SLC41A1, SLC8A1, GUCY1A1, KCNMB4, KLHL24, SYTL5,
ZFP36L1, SLC34A1, ATP6V1G3, ULK3, PAX8
